Organism: Homo sapiens
Source: Harmonizome dataset CCLE Cell Line Gene Mutation Profiles
Set type: cell line
Association: gene-cell line associations by mutation of gene in cell line
Measurement: gene mutation by hybrid capture sequencing

Genes (60):
- EP300 (EP300 lysine acetyltransferase)
- NPAP1 (nuclear pore associated protein 1)
- OBSCN (obscurin, cytoskeletal calmodulin and titin-interacting RhoGEF)
- CHRNB4 (cholinergic receptor nicotinic beta 4 subunit)
- DACH1 (dachshund family transcription factor 1)
- RASA1 (RAS p21 protein activator 1)
- ADAM28 (ADAM metallopeptidase domain 28)
- NR1H2 (nuclear receptor subfamily 1 group H member 2)
- TTN (titin)
- TCERG1L (transcription elongation regulator 1 like)
- CEP43 (centrosomal protein 43)
- NFIA (nuclear factor I A)
- GUCY2C (guanylate cyclase 2C)
- CARD10 (caspase recruitment domain family member 10)
- PTPRC (protein tyrosine phosphatase receptor type C)
- ILK (integrin linked kinase)
- NPR1 (natriuretic peptide receptor 1)
- KMT2C (lysine methyltransferase 2C)
- DYRK3 (dual specificity tyrosine phosphorylation regulated kinase 3)
- BCL2L1 (BCL2 like 1)
- AKAP12 (A-kinase anchoring protein 12)
- MAP3K1 (mitogen-activated protein kinase kinase kinase 1)
- SORL1 (sortilin related receptor 1)
- STK31 (serine/threonine kinase 31)
- FMN2 (formin 2)
- TGFB2 (transforming growth factor beta 2)
- PRKDC (protein kinase, DNA-activated, catalytic subunit)
- NEK3 (NIMA related kinase 3)
- MYLK3 (myosin light chain kinase 3)
- AKT3 (AKT serine/threonine kinase 3)
- MYLK (myosin light chain kinase)
- NPAT (nuclear protein, coactivator of histone transcription)
- VEGFC (vascular endothelial growth factor C)
- SGK3 (serum/glucocorticoid regulated kinase family member 3)
- CAMK1 (calcium/calmodulin dependent protein kinase I)
- TMEM123 (transmembrane protein 123)
- PIK3C2G (phosphatidylinositol-4-phosphate 3-kinase catalytic subunit type 2 gamma)
- SPEN (spen family transcriptional repressor)
- NIM1K (NIM1 serine/threonine protein kinase)
- ITPR2 (inositol 1,4,5-trisphosphate receptor type 2)
- CLTCL1 (clathrin heavy chain like 1)
- DDX10 (DEAD-box helicase 10)
- TP53 (tumor protein p53)
- MAP3K14 (mitogen-activated protein kinase kinase kinase 14)
- FGF4 (fibroblast growth factor 4)
- ETV1 (ETS variant transcription factor 1)
- FN1 (fibronectin 1)
- NCAM1 (neural cell adhesion molecule 1)
- CCNB1 (cyclin B1)
- CHD8 (chromodomain helicase DNA binding protein 8)
- SACS (sacsin molecular chaperone)
- APC (APC regulator of Wnt signaling pathway)
- PDGFRA (platelet derived growth factor receptor alpha)
- MAF (MAF bZIP transcription factor)
- ALPK1 (alpha kinase 1)
- AKAP9 (A-kinase anchoring protein 9)
- PAX3 (paired box 3)
- CACNB2 (calcium voltage-gated channel auxiliary subunit beta 2)
- ATR (ATR checkpoint kinase)
- GRIA3 (glutamate ionotropic receptor AMPA type subunit 3)

Gene set: COLO320
Human colorectal cancer cell line. (BRENDA Tissue and Enzyme Source Ontology, BTO_0002047)
